structural constituent of cuticle
Drosophila melanogaster, Gene Ontology annotations

The action of a molecule that contributes to the structural integrity of a cuticle.

Identifier: GO:0042302
Parent terms: is a structural molecule activity
Child terms with annotated genes: structural constituent of chitin-based cuticle (156)
Aspect: molecular function
Evidence codes: IEA electronic annotation; NAS non-traceable author statement

Genes annotated directly (1):
- resilin (resilin): enables, NAS PMID:11483432

Genes annotated directly: enables, IEA (102):
Cpr97Eb, Lcp65Ad, Cpr11A, Lcp65Ae, Cpr65Ax1, Cpr72Ec, Cpr72Ea, Cpr67Fa2, Edg78E, Cpr72Eb, Cpr49Ag, Cpr49Aa, Cpr66D, Cpr50Ca, Lcp1, Lcp3, Cpr11B, Cpr49Ah, Cpr47Ee, Cpr49Af, Cpr76Ba, Cpr62Ba, CG42367, Cpr66Cb, frm,
Cpr65Ea, Ccp84Af, Cpr30F, Ccp84Ad, Ccp84Ae, Acp65Aa, Cpr23B, Cpr64Ab, Cpr47Eb, Cpr65Ax2, Cpr5C, Lcp4, CG34461, Cpr35B, Cpr73D, Cpr49Ab, Cpr97Ea, Lcp65Aa, Lcp65Ag3, Ccp84Ac, Cpr100A, Cpr47Ec, CG8927, Cpr65Au, CG15515,
Cpr65Ec, l(3)mbn, Cpr92A, Cpr51A, Cpr92F, Cpr31A, Cpr60D, Cpr49Ac, Cpr78Ca, Cpr78E, Cpr62Bb, Lcp65Ac, CG8736, CG1136, Cpr64Aa, Cpr76Bd, Cpr64Ac, Lcp65Ag2, Cpr49Ae, Crys, Cpr47Ea, CG15756, CG13670, Cpr78Cb, Cpr12A,
Cpr57A, Cpr76Bb, Cpr62Bc, Cpr47Ef, Cpr76Bc, CG34462, Cpr50Cb, Lcp65Af, Cpr65Aw, Ccp84Ag, Ccp84Ab, Cpr65Ay, Cpr65Az, CG15754, Cpr67Fb, Cpr65Eb, Cpr67B, Cpr30B, Lcp2, Cpr78Cc, Cpr65Av, Cpr64Ad, Ccp84Aa, Cpr49Ad, Cpr56F,
Cpr47Ed, Cpr67Fa1

Further genes annotated to more specific terms (54):
- Acp1 (Adult cuticle protein 1)
- CG13022 (uncharacterized protein)
- CG15020 (uncharacterized protein)
- CG2150 (uncharacterized protein)
- CG32564 (uncharacterized protein)
- CG42296 (uncharacterized protein)
- CG7290 (uncharacterized protein)
- Cpr47Eg (Cuticular protein 47Eg)
- dsx-c73A (doublesex cognate 73A)
- dyl (dusky-like)
- Edg84A (Ecdysone-dependent gene 84A)
- Edg91 (Ecdysone-dependent gene 91)
- Gasp (gasp)
- Lcp65Ab1 (Lcp65Ab1)
- Lcp65Ab2 (Lcp65Ab2)
- Lcp65Ag1 (Lcp65Ag1)
- Lcp9 (Larval cuticle protein 9)
- m (miniature)
- obst-A (obstructor-A)
- obst-B (obstructor-B)
- obst-E (obstructor-E)
- Pcp (Pupal cuticle protein)
- Peritrophin-A (Peritrophin A)
- Tb (Tubby)
- Twdlalpha (Tweedlealpha)
- TwdlB (TweedleB)
- Twdlbeta (Tweedlebeta)
- TwdlC (TweedleC)
- TwdlD (TweedleD)
- TwdlE (TweedleE)
- TwdlF (TweedleF)
- TwdlG (TweedleG)
- TwdlH (TweedleH)
- TwdlJ (TweedleJ)
- TwdlK (TweedleK)
- TwdlL (TweedleL)
- TwdlM (TweedleM)
- TwdlN (TweedleN)
- TwdlO (TweedleO)
- TwdlP (TweedleP)
- TwdlQ (TweedleQ)
- TwdlR (TweedleR)
- TwdlS (TweedleS)
- TwdlT (TweedleT)
- TwdlV (TweedleV)
- TwdlW (TweedleW)
- TwdlX (TweedleX)
- TwdlY (TweedleY)
- TwdlZ (TweedleZ)
- Vajk1 (Vajk1)
- Vajk2 (Vajk2)
- Vajk3 (Vajk3)
- Vajk4 (Vajk4)
- zye (zye)
